regulation of membrane depolarization
Bos taurus, Gene Ontology annotations

Any process that modulates the rate, frequency or extent of membrane depolarization. Membrane depolarization is the process in which membrane potential changes in the depolarizing direction from the resting potential, usually from negative to positive.

Identifier: GO:0003254
Parent terms: is a regulation of membrane potential; is a regulation of cellular process
Regulates: regulates membrane depolarization
Child terms with annotated genes: regulation of mitochondrial depolarization (6); regulation of atrial cardiac muscle cell membrane depolarization (6); regulation of ventricular cardiac muscle cell membrane depolarization (4); regulation of membrane depolarization during action potential (2); negative regulation of membrane depolarization (4); positive regulation of membrane depolarization (2)
Aspect: biological process
Evidence codes: IBA biological aspect of ancestor; IEA electronic annotation

Genes annotated directly (5):
- RANGRF (RAN guanine nucleotide release factor): involved in, IEA
- HCN3 (hyperpolarization activated cyclic nucleotide gated potassium channel 3): involved in, IBA; IEA
- HCN4 (hyperpolarization activated cyclic nucleotide gated potassium channel 4): involved in, IBA; IEA
- NEDD4L (NEDD4 like E3 ubiquitin protein ligase): involved in, IEA
- HCN1 (hyperpolarization activated cyclic nucleotide gated potassium channel 1): involved in, IBA; IEA

Further genes annotated to more specific terms (14):
- ALB (albumin)
- CAV3 (caveolin 3)
- FHL1 (four and a half LIM domains 1)
- GJA5 (gap junction protein alpha 5)
- IFI6 (interferon alpha inducible protein 6)
- LRRK2 (leucine rich repeat kinase 2)
- MLLT11 (MLLT11 transcription factor 7 cofactor)
- MYOC (myocilin)
- SCN10A (sodium voltage-gated channel alpha subunit 10)
- SCN2B (sodium voltage-gated channel beta subunit 2)
- SCN3B (sodium voltage-gated channel beta subunit 3)
- SCN5A (sodium voltage-gated channel alpha subunit 5)
- SMAD7 (SMAD family member 7)
- SRC (SRC proto-oncogene, non-receptor tyrosine kinase)
